Gene set: Myopathy X-linked with excessive autophagy
Species: Homo sapiens
Database: Enrichr library Rare Diseases AutoRIF ARCHS4 Predictions
Set type: genes associated with a disease
Resource: https://amp.pharm.mssm.edu/geneshot/

Genes (200):
A1CF, A2M, ABCB11, ABCB4, ABCC2, ABCC6, ABCG5, ABCG8, ACADSB, ACOT12, ACOX1, ACOX2, ACSL4, ACSM2A, ACSM2B, ACSM5, ACSS3, ADH1A, ADH4, ADH6, AFM, AGT, AGXT, AHSG, AKR1C4,
ALB, ALDH1L1, ALDH4A1, AMBP, ANG, ANGPTL3, AOX1, APCS, APOA2, APOA5, APOB, APOC4-APOC2, APOF, APOH, APOM, ARFGEF2, ARG1, ASGR1, ASGR2, ATRN, BAAT, BHMT2, BPNT2, C2, C2orf72,
C3, C4A, C4B, C4BPA, C4B_2, C6, C8A, C8B, C9, CANX, CFB, CFH, CFHR1, CFHR2, CFHR3, CFHR4, CFHR5, CFI, CP, CPB2, CPD, CPN2, CYP2A6, CYP2C8, CYP2C9,
CYP2E1, CYP4A11, CYP4A22, CYP8B1, DPYS, EHHADH, ENTPD5, F10, F11, F13B, F2, F5, F7, F9, FGA, FGB, FGG, FGL1, FMO3, FMO5, FNDC3B, FTCD, G6PC1, GBP7, GC,
GCKR, GJB1, GLUD1, GPC3, HABP2, HAO1, HECTD1, HGD, HLF, HNF4A, HNMT, HP, HPD, HPN, HPR, HPX, HRG, HSD17B6, HYAL1, IGFBP1, INHBC, ITGA1, ITIH1, ITIH2, ITIH3,
ITIH4, KNG1, LMAN1, MAN1A1, MAT1A, MBL2, MLXIPL, MST1P2, MTND4P20, NADK2, NCKAP1, NDUFS1, ORM1, ORM2, PAH, PCYOX1, PDLIM5, PIPOX, PLG, PLGLB2, PON1, PON3, PRKAB2, PROC, PRODH2,
PROS1, RALGAPA1, RGN, RNF128, ROCK2, RP11-404G16.2, RP11-407N17.3, RP11-903H12.5, RP5-966M1.6, RPS6KA3, SAA4, SEC16B, SEC23A, SEMA4G, SERPINA1, SERPINA10, SERPINA11, SERPINA3, SERPINA4, SERPINA5, SERPINA7, SERPINC1, SERPIND1, SERPINF2, SLC22A1,
SLC22A7, SLC2A2, SLC35F5, SLC38A3, SLC38A4, SLC39A14, SLC7A2, SLCO1B1, SMLR1, SNTB1, SULT2A1, TDO2, TF, TMED5, TMED7, TMEM181, TMEM245, TRIP12, UBR3, UGT1A1, UGT1A4, UGT2B10, UGT2B4, UGT2B7, VTN
